Compound: terbutaline
Species: Homo sapiens
Database: DSigDB
Evidence: text mining of abstracts

Genes named with it (2):
- REEP5 (receptor accessory protein 5): PMID 20004090, 23454848, 21981637, 22583847, 23892154
- TNF (tumor necrosis factor): PMID 20061444, 19857486, 23978467, 23978467, 24275522, 23718987
